Organism: Homo sapiens
Source: CellMarker 2.0
Tissue: Subcutaneous adipose tissue
Condition: normal

Marker genes (3):
- ADIPOQ (adiponectin, C1Q and collagen domain containing): experiment (PMID 31130283)
- COL1A1 (collagen type I alpha 1 chain): experiment (PMID 31130283)
- SCD (stearoyl-CoA desaturase): experiment (PMID 31130283)

Cell type: Adipocyte, Subcutaneous adipose tissue
Cell Ontology: CL:0000136
Papers: Cell-Type Heterogeneity in Adipose Tissue Is Associated with Complex Traits and Reveals Disease-Relevant Cell-Specific eQTLs. American journal of human genetics 2019 (PMID 31130283)
